Atp5b
Mus musculus, miEAA, NPInter mature

microRNAs (7):
mmu-miR-34b-5p mmu-miR-34c-5p mmu-miR-449a-5p mmu-miR-449b mmu-miR-449c-5p mmu-miR-497a-5p mmu-miR-6240
